Phosphoenolpyruvate Carboxykinase Deficiency, Mitochondrial
Rattus norvegicus, Rat Genome Database disease ontology annotations

Identifier: DOID:9000520
Synonyms: PCK2 deficiency; PCK2-RELATED CONDITION; PEPCK2 deficiency; Phosphoenolpyruvate Carboxykinase 2 Deficiency
Parent terms: is a pyruvate decarboxylase deficiency; is a Phosphoenolpyruvate Carboxykinase Deficiency
Evidence codes: ISO sequence orthology

Genes annotated directly (1):
- Pck2 (phosphoenolpyruvate carboxykinase 2 (mitochondrial)): ISO from CTD; ISO from OMIM
